SuUR (Suppressor of Under-Replication)
Drosophila melanogaster, GTRD 18.06

Method: at least one ChIP-seq meta-cluster of the factor in the promoter, -1000 to +100 bp from the transcription start site

Bound genes (4):
CG41284, Rpp21, CR43087, His-Psi:CR31614
